Organism: Danio rerio
Source: Alliance of Genome Resources disease annotations
Evidence codes: IEA electronic annotation

Associated genes (1):
- hbba2 (hemoglobin, beta adult 2): implicated via orthology, IEA based on HBB (Hsa), HBG1 (Hsa), HBG2 (Hsa)

Disease: delta beta-thalassemia
A beta thalassemia that is characterized by decreased or absent synthesis of both the delta- and beta-globin chains, which leads to a compensatory increase in fetal gamma-chain synthesis. This disorder results in a microcytic anemia that is clinically mild.
Identifier: DOID:0080773
Synonyms: delta/beta thalessemia; DELTA-PLUS-THALASSEMIA
Parent terms: is a autosomal dominant disease; is a beta thalassemia; is a Delta-Thalassemia
